Organism: Homo sapiens
Source: GTRD 20.06 (part 4 of 9)
Method: at least one ChIP-seq meta-cluster of the factor in the promoter, -1000 to +100 bp from the transcription start site

Bound genes, continued:
PLEKHA6, SELENOS, IMPDH2, LINC01305, CEBPB-AS1, SNRPA1-DT, ENSG00000268784, DAXX, ENSG00000232480, ENSG00000233665, RNA5SP204, ENSG00000214178, PQBP1, ARRDC3-AS1, UBE2Q2P1, ENSG00000260005, HDAC6, ZNF420, Z93241.1, ZMYM3, TEX38, PSAP, ENSG00000252200, ENSG00000259084, CXXC4,
RNU6-126P, ZMIZ1-AS1, ZNF365, BRD9, RNF175, RNASEH2B, EXOC3, FALEC, ZNF16, AC073864.1, HERPUD2-AS1, DNAH11, ENSG00000255210, CRIPT, IMPACT, ENSG00000253720, MAEL, SDCCAG8, HIVEP2, CTNNA3, AC010336.1, LINC02191, DYM, RNA5SP242, NAXD-AS1,
PSMG1, RNU6-1021P, H2BC18, AC093025.1, TRBV6-3, RNA5SP122, LINC02193, ENSG00000233613, CUZD1, ENSG00000204188, LINC00589, TRIM11-AS1, ENSG00000269580, AC006116.5, ENSG00000236255, TMEM51, AC116021.1, AP001453.1, WDR88, DNPEP-AS1, RASSF1-AS1, TUSC2, SORD2P, ARFRP1, TXN,
PLSCR1, ARID3B, AC011495.3, PIK3R5-DT, ZNF510, ENSG00000256826, ZNF8-DT, CARTPT, RPL15P16, PPP2CA, PRR5, HAS2-AS1, ORC4, WDR5B, CYP4F8, EXOC2, WDR38, MAT2B, LINC02971, ENSG00000234703, PSMC3IP, LINC02080, CLEC6A, AC077690.1, LINC01431,
ENSG00000259416, SLC7A11, CRTC2, SPATA20, AC092944.1, AC082651.4, TMEM150A, ZNF260, HNRNPA0, MTND3P12, ENSG00000226954, RAD17, TLDC2, RPL13, LOC112268431, RGS2, ESYT3, C1orf105, OSGIN1, ABR, ARHGAP26, HSPE1P24, TMEM109-DT, ENSG00000197943, EXOC6B,
EXOC4, MOSMO, ATP13A2, RAB2B, GSK3B-DT, TRAV4, ADAM28, AC087379.2, AC073046.1, ENSG00000276609, RNU6-335P, DLX1, TTLL1, PRSS8, MTCYBP28, ZKSCAN7P1, SLC13A5, AC019118.2, TRAF3IP2-AS1, ENSG00000234279, EML2, H4C16, ACADVL, NUDT19, NOAZFP,
RN7SL30P, IGHV3-57, RNF216P1, AL807757.2, AL354707.1, LINC02860, LOC112268270, CYP2J2, ZNF443, GPRC5B, RNU6-140P, KLHDC8B, ZSWIM3, HOXB-AS1, STKLD1, NF2, UBR5, PPP4C, RAB6B, E2F1, FUCA1, ENSG00000279029, PUS3, SRCIN1, ZNF764,
TMEM97, TRBV12-1, CADPS2, NME1, HSPA7, LOC101929538, ENSG00000235501, ATP11A, PDZK1, PRRT3-AS1, LOC124900440, MIR2392, GTF2E1, SUMO3, AC109597.2, VPS16, ENSG00000246560, EFCAB14, ADPRM, DOCK5, TTI1, BPNT2, PIK3R3, MIR6874, LINC03125,
LHFPL1, OR56A5, DACH1, ENSG00000226767, OR5M12P, LPAR1, MED1, AC025257.1, ENSG00000283143, ENSG00000256879, MTND5P30, RNU6-1160P, LINC01176, ENSG00000259196, ENSG00000226510, CEP85L, ENSG00000256134, FRG1HP, SEPTIN7P13, LINC00665, AC211476.2, AC097505.1, ENSG00000226036, MIR3646, CFAP57,
AK6, EP400P1, PNO1, AC007216.3, SEMA4G, LOC124900179, CYP2U1, WBP1, ZNF804A, TRPM3, OSBPL9P3, AP003555.2, ERCC8, SLFN12, KCNK5, ZFTA, HIPK3, TDG, SNORA73A, ZDHHC2, GAB1, MAP2K5-DT, WNT2, ENSG00000266445, CCDC106,
ENSG00000231991, ALDH16A1, LIN7B, DCDC2, RPL36A-HNRNPH2, SYT9-AS1, ENSG00000229068, ENSG00000253445, TGOLN2, CCDC138, RNU4-59P, ACLY, CD300LG, AL627443.1, AC137630.2, SNX19, FANK1, CDC73, ENSG00000257921, AJ003147.1, AC004054.1, ENSG00000250515, U2AF1, LOC124904631, F13A1,
ZFYVE26, ENSG00000259685, TTYH3, DOCK8, SNX21, ENSG00000180071, AC008763.1, ODF4, RPS12P6, ENSG00000231881, AC021818.1, COQ5, AC106791.2, ING5, HIGD1A, CHEK2P2, ENSG00000280717, TBCD, CNOT6, MRGBP, RPSAP17, ENSG00000255136, NARS2, ZNF761, GDF9,
ZBTB39, S100A11, ACKR1, ENSG00000239828, AC087289.2, CPNE6, ENSG00000263873, PSMA3-AS1, ENSG00000279601, RPS3AP47, CAPG, ARHGDIB, MTMR3, TDRD9, NPY1R, ENSG00000196205, LINC00642, POLG, ENSG00000215440, AC006947.1, FOLR3, C19orf81, STAP2, ENSG00000279340, AP001432.1,
TP53RK, TMOD3, ENSG00000227671, MRPS30, MASTL, SPRY4, KIF5A, ENSG00000278928, CASKIN2, LINC03014, ENSG00000223403, ZNF114, FGFR3P6, FBXO6, ASNSD1, LAMP2, SDC1, LITATS1, IPO13, RPS3A, TOB2, AC004449.1, TLL1, PFKM, USP2,
GRAMD1C, RMI1, BEND3, LINC02981, RNY4P29, GLIS2, AC092120.1, HCK, FAU, IGSF8, ENSG00000274760, NAA30, F11R, RSL1D1, NME5, ENSG00000283577, ACTR3, BMF, GLMP, RNU6-339P, AL359710.1, PRKAR2A-AS1, REEP5, HLA-DOA, ENSG00000279565,
ZCCHC8, PPP1R7, MYO10, RIMKLA, TSPYL2, C1QA, UTS2B, ENSG00000220412, ENSG00000247570, MYRIP, RNU6-529P, TMEM216, TRAM2-AS1, MT-TD, DNAJB12, OVCA2, ENSG00000215296, RHOXF1-AS1, LSM5, ARHGEF26-AS1, PHLPP2, ENSG00000253428, GPBP1L1, ZCCHC7, CNTNAP2,
RCC2-AS1, OR8B8, MPHOSPH10P1, MED10, NID2, ZDHHC9, AP4M1, RABGAP1L-DT, THRB, ENSG00000257941, TBCK, NOL4L-AS1, BUB1B, BCS1L, DNAJC10, RN7SL688P, TBC1D5, SNORA80A, AC069287.2, ENSG00000232943, CHD9, AL008733.1, ZNF792, AC025165.4, KDSR-DT,
ENSG00000277427, JTB, ENSG00000271918, MIR1255B2, RASL11B, ENSG00000229436, MIR219A2HG, PRSS16, TBCC, RBM5, Z69720.1, CT75, AC005562.1, ENSG00000230122, TSHR, SEC23IP, WDR5, ENSG00000228232, PDPK1, AL139288.1, ADAR, GCSAML, LIN9, RRN3P1, EGR1,
ENSG00000215878, EEF1E1, PRICKLE1, TRAJ28, SQLE-DT, A2M-AS1, LINC01227, SOX6, SIAH2, SAMD7, RNU6-485P, HSD17B1, AC010735.2, ENSG00000279230, ACTR1B, AC140725.1, ENSG00000262304, CCL3L3, NKIRAS1, DAGLA, TRMT112, RPL17-C18orf32, CPEB2, FAM174B, ZNF224,
LRP5L, TMCO4, OBSCN-AS1, LOC105375924, ENSG00000258120, ELSPBP1, AURKB, SYTL2, UVRAG, NDUFAF1, GMPS, AKAP12, TSEN15, ADAMTS10, ENSG00000279637, SYT11, PSMC1, COX6C, CFAP161, AC012313.5, COL6A3, ENSG00000216324, DISP3, KRIT1, ENSG00000223962,
IQSEC3-AS3, KCTD21-AS1, ENSG00000237525, LOC124903031, WDR25, ZNF813, GBX1, ENSG00000261442, LOC102724446, KIF21B, ENSG00000204872, LOC124901990, RNU6-1183P, ENSG00000275613, SLC36A1, RPL36P19, ZNF417, AL358933.1, ENSG00000267336, AP4S1, TMC5-AS1, SF3A3, ZNF77, OVOL1-AS1, AL355075.3,
RPUSD3, MIR3190, AC003982.1, NARS1, IQCF3, ENSG00000266282, ENSG00000225981, ABL2, MIR1915, COX7C, MSC-AS1, GABARAPL1, AC010980.1, AL137802.2, NDUFAF8, CCNYL1, RPS27P18, PIWIL1, ZSCAN21, KIF18A, RPL8, AIG1, WT1-AS, PRSS23, ENSG00000197582,
R3HDM2, SHCBP1, RPL27A, CCDC12, COPA, ADAT2, ZBTB4, NUDCD1, ENSG00000141858, SNORA24, NR0B2, LINC01623, HOXA10-HOXA9, ENSG00000237073, LINC00200, AC008735.4, RNU2-59P, ZMAT4, ABT1, RALGPS1, TUB, ERC2, CPSF2, SSX9P, FCHO1,
INTS9, ENSG00000233806, LRRC7, PKD1, CCDC38, AC016722.3, ENSG00000231856, HES2, MRPL44, DES, RP9P, SFRP4, ZNF862, THOC3, C11orf58, IBA57-DT, SELENON, RUNX2, VPS51, KLHL29, ENSG00000256681, CDRT15P3, HVCN1, OGFR, STT3B,
GYS1, MATCAP1, CEBPA, SEMA4A, THAP9-AS1, TXNRD3, ENSG00000260213, WDR89, AOC1, ENSG00000261471, PPIC, G0S2, ENSG00000215486, IGSF6, ZNF513, NOS1AP, PTPA, CTSZ, MEIS1, AC122683.1, CIZ1, AP000347.2, ENSG00000228411, PGK1, LINC01126,
AC005899.8, TMEM175, IL18R1, NALF2, PCDHB17P, CYB5B, MACIR, VCPIP1, ENSG00000253355, ARHGEF10, CCNB3, CEP63, TLN2, CYP2G1P, SETD3, SMAP1, SERPINA3, ASXL1, AC022154.1, SMIM26, KRABD4, USP12, POLR2F, ENSG00000235151, IL17RA,
ACTL6A, AC135782.3, ACTR2, LRP3, ENSG00000203321, USP21, ENSG00000243514, NFE2L1-DT, CERS3, GSTCD, ENSG00000269646, AC066612.2, UFM1, NPY2R, EIF5A, KLHL17, KRAS, AL365436.2, CNBP, THOC5, ZNF681, ENSG00000169093, CAMK2B, SPATA41, KCTD13,
MYEF2, STARD3NL, TIMM23, DDX11, AC005519.1, ENSG00000280683, AC021087.4, PRKAR1A, ETS2, ONECUT2, PURB, RTN2, AMBRA1, TTC21A, LRRC56, PLEKHA8, DDX49, PLPP4, TMEM160, SLC22A15, ENSG00000275675, ENSG00000251317, CYTOR, RASGEF1C, MYH9-DT,
AHCYL1, RAB3B, GDAP1, PLD5, RN7SL362P, ACVR1, AL136131.2, ENSG00000280121, AL161668.1, SDHAP2, TRAV8-2, RMND1, PLA2G12A, FERRY3, C4orf50, ENSG00000228044, ZNF516-DT, RN7SL521P, ENSG00000231909, KRTDAP, SMYD5, ENSG00000224719, BCRP2, EMC8, GSTP1,
TENT4B, SBK3, DRAM1, SHISA8, AL389885.1, FHAD1, CPEB4, ENSG00000271040, AP3B2, PRSS3P3, SASS6, ENSG00000244153, ENSG00000279538, AC034206.1, GTF2A1L, PDS5B, JMJD6, LINC00837, AC068014.1, ENSG00000251513, RWDD3, CA11, SRGAP1, FARSA, ENSG00000244879,
CEACAM20, GPC1-AS1, NUP205, MRPL20, TPRKB, NRSN2, RNF126, RBM28, LOC124900324, DHCR7-DT, ENSG00000206145, TMEM82, PACSIN2, PNPLA1, IGHV1-24, DBNL, ENSG00000232104, ARMH3, RNU5D-1, ENSG00000278050, ENSG00000223768, LOC122526780, VSIR, IL21R-AS1, SLC17A1,
TDO2, ADARB2, PSMC3, AL732314.6, CASK, LACTB, CAPZA2, ENSG00000283528, FBXO15, EZR, ENSG00000259348, RNF43, ZYX, SNORD114-22, ENSG00000250238, PKD1L1, AL137024.1, RHOXF1P1, ENSG00000248682, TBC1D20, ENSG00000254973, ENSG00000233170, AP000808.1, ENSG00000242444, LRRC40,
ENSG00000227803, HLCS-AS1, TOM1, ZNF653, SLC25A30, ENSG00000267239, DNAAF5, CAMSAP1, TDRD10, TAF4B, TRIM50, DR1, ENSG00000225549, AP2S1, HOXA13, MEGF10, FCMR, AC002310.2, LTO1, DPY30, LINC00941, CCDC30, GCGR, ENSG00000253819, TRBV29-1,
ENSG00000259269, ENSG00000281490, CTBS, ENSG00000274259, CLIC2, PLEKHH1, ENO2, ENSG00000256028, IDNK, SLC30A6, ADA2, KANTR, FNTB, TTN, ENSG00000230035, LOC100422399, AC134312.6, FIGN, RPAP2, TRGV7, PTENP1-AS, SREK1, SLC35C1, RICTOR, ENSG00000202360,
P2RY2, RPL5, ENSG00000255159, ANKDD1A, C6orf89, MIR6508, VIRMA-DT, WARS2, IGDCC4, LOC100289230, SRM, CGB2, LOC100287148, PDXK, TYW2, LBH, ENSG00000273155, ENSG00000238045, CCDC14, ENSG00000268222, TMEM14C, TRIT1, LAMA5, TRIM60P19, LINC02361,
CLBA1, SYT15B, DAZL, AC024619.1, TRBJ2-4, DMGDH, ENSG00000258689, HMOX2, HCCS-DT, ATP5MF-PTCD1, MT-TN, ATP6V1G2, DERL3, MRTO4, TANK, ENSG00000139323, ENSG00000282978, FBXO7, CCDC34, PACS1, SAFB2, SEM1, ATP5MK, NCCRP1, MIR6738,
STXBP5-AS1, ENSG00000271581, RPS10P3, ENSG00000279839, RN7SL38P, RNU4-2, LOC124907880, HRG, TRPC3, ENSG00000267321, TMEM11-DT, EHBP1-AS1, HIGD2B, PRKN, NTSR1, CEP89, MT-ND2, SNORD8, MXD4, ZNF331, ENSG00000251604, AC090952.2, ENSG00000260411, TRIM38, EIF2D,
IL10, MTCO1P12, KANSL1-AS1, ENSG00000261072, ZNF738, DUSP5, AMFR, ENSG00000280987, CRIPTO, ARFGEF2, ARHGAP23, MUL1, PATL2, MTHFSD, TOPAZ1, LINC01511, ZNF865, ENSG00000251357, FLOT2, CENPA, CMTM6, RN7SKP123, WTAPP1, USP3-AS1, ACP3,
GRIFIN, RAD51B, NDST2, TRIM45, AC243967.3, HECTD4, ENSG00000246627, CA12, FAHD1, MAML3, LOC392787, NAGPA, RGS14, FLNA, RPL7AP78, EIF4B, MRPL34, CCDC82, MIR1302-8, RPS8, GLRA2, GMFB, GBA1, LOC124904039, AC005696.1,
LGALS1, MIA2-AS1, ENSG00000229792, ATF3, IL6R, RPL7L1, LILRA2, MAP3K14, THOC1, TROAP, RAC2, SLC25A40, DNAJC5, BAG2, PNCK, NDUFA9, CCNY, AC023511.1, ENSG00000260865, ENSG00000277524, CTSG, AC026191.1, AL592431.1, NOL8P1, VASN,
SLC5A3, TMSB4XP4, YPEL5, GRK3, QSOX1, AC246787.2, LINC01849, C1orf21, TPCN1, RNU6-563P, BUB3, ATP8B2, ENSG00000253799, ENSG00000259235, PSMD8, TMEM30A-DT, ENSG00000171570, SLC43A2, MLH1, IQANK1, GEMIN8, ANKMY2, LINC02068, IQCN, ENSG00000260874,
ZC3H7B, MRM2, RPL36P7, AP002856.3, PARD6B, TNIP3, AJ009632.2, RNU6-28P, STEAP2-AS1, CTNNBIP1-AS1, RPL13AP11, ENSG00000261884, KIF5B, NUDT18, H4C5, PTGER1, LOC101929536, CGA, KIAA0040, ENSG00000224680, FBXO27, ENSG00000271362, RPL36P8, DNAJB4, DNAJB6,
AL133346.1, HECTD1, ENSG00000234509, STUB1-DT, ENSG00000283263, LOC642361, ATP2A1-AS1, ENSG00000276089, DMRT3, RXRA, C12orf43, RNU7-180P, ENSG00000279391, SLC17A7, ENSG00000233829, MLPH, PRCP, VWDE, CCDC116, AC245884.1, BTG1, SP100, ELMO1, GLB1, AC007064.2,
OSM, FTCDNL1, LINC00570, PPIAP30, TGFBR3L, ENSG00000234626, ENSG00000230249, ENSG00000248785, AL138918.1, MIR4252, GOLM1, EFCAB7, SLC12A6, SNORA11G, LRRC26, ZMYND8, DYRK2, YAP1-DT, UBE2F, MR1, ENSG00000239539, MSANTD4, CSF2RB, LINC02159, SNORC,
UGT8, AC015813.1, ENSG00000246095, AC022903.1, RFNG, KIAA0753, SNHG11, TRNAU1AP, ENSG00000267303, ENSG00000271196, LOC105378044, AC067960.1, CTSD, ENSG00000270713, PODNL1, MRPS17, ENSG00000277782, ATP6AP1-DT, MMEL1, LINC02617, AC040934.1, KLHL6, DNAJA4, ENSG00000261092, TRBV6-7,
ZFP69, ENSG00000257489, LOC124903931, SVOP, SNAP91, HTT-AS, RNU6-805P, SPRED1, PRRG4, AGAP1, DNM2, PTCH2, CCDC13, TOP6BL, CATSPER2P1, ATAT1, LIMS1, PDE4C, LINC02275, YBX3, AC131649.1, ENSG00000280367, PITPNM2, GRIA2, NLRP2,
PPP1R16A, FOXN4, AC009560.1, CYP51A1, XPO5, KLHL26, KDM2B, MIR4633, MIATNB, HNF4A-AS1, BOLA1, ENSG00000228288, EGR3, ENSG00000269761, LRP2, ENSG00000270149, PTPRB, LPCAT4, RNA5SP352, SPTBN2, ERAL1, RNU6-596P, FGF14-IT1, SNAPC5, FTH1P10,
MANBAL, AL359878.1, ENSG00000264057, AL355482.1, AL162595.2, ENSG00000280226, UFD1, TMC4, MTM1, AC010536.2, CAD, SLC10A4, CIB4, DDX50, SLC35D1, USP19, LAMC3, ENSG00000234647, COL22A1, M6PR, TDRD3, TTLL12, STOX1, CELF2, CABIN1,
KDSR, CCDC92, TTC23L, RAP1B, ENSG00000228144, AC110011.1, PAF1, CCNL2, AC019131.2, SLC41A3, ENSG00000262420, AC114803.1, ABCB10, ENSG00000267036, ZNF570, CBY1, ENSG00000240708, ENSG00000263020, TMEM231, TGM6, NELL2, KLK2, ARL11, PARS2, GFPT2,
ENSG00000282682, AL391869.1, SMUG1, MIR301B, IL17RE, SCFD1, ZNF655, MIR4726, SLC7A8, MRPS14, PLEKHO1, DCLRE1C, ENSG00000236555, LRIF1, RNU7-149P, MTCO3P43, CABCOCO1, ENSG00000249406, FXYD6-FXYD2, ZNF621, WWP2, FAAP20, ENSG00000270469, PDE11A-AS1, LOC107985126,
RPL15, PPP3CC, ENSG00000235319, SMARCE1, RPS27A, SYNE3-AS1, LINC02889, PFDN5, HNRNPAB, NANOS1, AC090559.2, FRMPD2, ZNF791, C3orf62, RNU6-565P, LOC105374042, ENSG00000236615, KRT8P36, C2orf15, AC108102.1, B4GALNT3, NPRL2, SIAH1, MMP16, ENSG00000273189,
ACTN2, LOC105376060, P2RY11, SLC25A11, LMF1, ARVCF, AC010273.2, COQ2, ROM1, FOS, GLDN, INHA, OR2I1, POLA2, ZNF771, MIR3153, ENSG00000232665, CRYM, NUTF2, GDPD3, AGGF1, ENSG00000241318, ENSG00000261423, NTAN1, CHSY3,
CYB5D2, ZNF324B, CKAP2, RNU6-235P, EBF1, ENSG00000256790, GGTA1, AC068134.2, ENSG00000253966, SIGLEC17P, AC010834.1, DNAJC11, PPP5D1P, SLC26A8, ENSG00000272205, OVOS2P, MIDN, MT-TI, RN7SKP110, DVL1, AL121845.4, ULK3, JARID2, EXOC3L1, LINC02870,
GRIN3B, ZNF597, RNU5E-6P, ZDHHC5, BCL9L, ACVR2B, STK33, FAM174A-DT, CACNA1B-AS2, RPS2P51, AL008635.1, ADM, ZNF182, CD300LD-AS1, OPA1, ENSG00000273154, KCNN1, ENSG00000256007, ZNF415P1, NXPH2, GATC, ENSG00000254644, COX6CP14, CD38, KBTBD7,
RNU6-107P, POLR1E, CFAP263, AC244517.11, FIZ1, RPS6KA3, TRMT6, MLLT1, ZBTB43, LY6G6F, SF3B5, MGST2, AL137856.1, AC022098.4, TBCCD1, HYCC2, ENSG00000228275, CAPZB, ZFYVE9, SUSD6, ELFN2, AC011484.1, TRIM27, LINC01359, MORN4,
PRSS29P, EIF3K, LINC01128, KHDC3L, HAGH, EPM2A, BARX1-DT, ATXN7L3-AS1, ENSG00000182921, AC005740.4, RN7SL702P, CEP104, TNPO1, SEC24B-AS1, SEC16A, MIR4466, SEMA4B, AC119427.1, CD9, LOC643381, ENSG00000231547, KANSL1L, CMC4, AL590714.1, MIR1289-1,
AC012615.1, TRMT10A, PRH1, ADORA2B, PPP1R12B, PITX3, LINC01029, CNOT4, TGFA-IT1, BMPR1A, S1PR5, MIR3116-2, ENSG00000238018, ENSG00000231878, MAGEB6B, CLCN7, AC006116.4, MARVELD3, MRPL17, ENSG00000258406, ZNF56P, DOP1B, STRADB, NET1, LOC105371279,
PPME1, ENSG00000268510, FCRL5, C12orf56, MVB12B, LINC02124, APIP, FGF22, ENSG00000272459, ENSG00000279334, MAFB, RGS5, CIP2A, CACNA2D4, RAB11A, ENSG00000270761, FANCM, ENSG00000255145, TGFBR2, RRP1B, SBNO1, ANKRD34C-AS1, MND1, ENSG00000249881, RAET1L,
FAM237A, PHC1, AC009812.1, ABCA1, ENSG00000267475, WARS1, CANX, PHF14, ENSG00000224361, RPS10P13, CARMIL2, CGAS, H1-10, AC087292.1, ISG20L2, MAN1A2, DIAPH1, TMEM164, TPM4, CD163, MMP17, SMAP2, RN7SKP175, UBTD2, KANK2,
PRRT1, ZNF596, ESRRB, VWA7, TNFRSF10A, SRRM3, ALAS2, CCNC, PRNT, MRPS21, GNA14-AS1, ENSG00000259405, ENSG00000274059, EN1, UXT, ZDHHC8BP, AC009336.2, NREPP2, TCTN2, LOC105370061, POMZP3, ZCCHC10, ENSG00000243995, SCN1A, HSPA6,
EFNA3, ZNF746, ENOX2, RBMS3, GTSF1, PGBD4, METTL25, AC092119.2, LOC100422418, TDRKH-AS1, KLHL35, AC246785.3, AC002470.1, LOC102724434, ENSG00000280050, ENSG00000275011, AL133243.3, GAB3, GPHRB, ENSG00000228613, SULT1B1, ARMCX5-GPRASP2, MAP4K1, AC093627.7, LOC400622,
RNU6-24P, AL512625.2, EEF2, RPS2P10, CZIB, AMZ2, MIR583HG, OTUD3, CNNM3, TENM4, ARPC1B, ENSG00000204429, ENSG00000279673, OSGIN2, ENSG00000261130, YRDC, RFX7, RN7SL209P, KLK5, ABCC13, FBH1, PSENEN, ENSG00000231503, KRT19, ADAT3,
PPFIA3, ENSG00000279063, RNA5SP283, RN7SL88P, RAB11FIP3, RPL36P11, SEC11C, ZNF507, AC092634.4, LY6G6F-LY6G6D, AC034102.3, BRWD3, THNSL1, GAS5, AL121988.1, PRR5-ARHGAP8, HINFP, SNORD115-30, WDR90, LOC124902629, NIBAN1, AC015819.2, ENSG00000223519, AL589935.1, ZNF554,
SPMIP2, MIR5692C2, IRF5, AL022724.2, SCNN1A, FAM149A, GRSF1, ENSG00000279691, DSCR8, STMN3, LOC101927609, RPL37AP9, ENSG00000248739, PNRC2, ENSG00000230695, TRGJP2, ZNF317, BRPF1, HOXA11, ENSG00000231703, NAXE, PSMB3, POU4F1, MDM4, AC012615.4,
CFAP276, NUP188, NACC2, TRBJ2-7, TIMM10B, WDR20, BTBD2, NTNG2, EIF2S3B, FAM66B, TMEM54, STXBP3, IPO5, SERPINB6, LINC00578, ANKRD34A, OXR1, SF3B4, AC008115.3, CRY2, AP000892.1, DENND2D, ENSG00000259132, IFIT5, SLC9D1,
LOC107984851, FAM241B, WDFY2, TMEM207, ATP6V0C, LINC01353, GLCE, ENSG00000268107, PDIK1L, LACTB2, AL359532.1, RNA5SP144, MYOM1, MIGA1, AP000692.2, HSPA2, PDLIM2, IMMP2L, SLC38A5, TSPAN2, GDI2, IFI27L1, ZKSCAN4, FMO5, SGO1P1,
CLEC2D, LEMD2, PRKCSH, KNTC1, FAM157A, LRRC8A, POLD4, LINC02965, ZNRF3-AS1, LCT, TPI1, AP005264.4, MED12, ENSG00000259060, ENSG00000171714, CPEB1-AS1, RNVU1-6, LOC100420127, ZNF701, MRPL40, SNORD114-19, PPP1R3F, PSMD3, ST7L, TRIM11,
CD109, EPB42, TIGD1, NVL, PLEC, DECR2, C19orf47, PAQR4, CCDC78, F2R, PHETA2, ADORA2A-AS1, C10orf95, TRBV5-7, ZNF878, SUPT20H, ENSG00000237637, DARS1-AS1, AC093523.1, ENSG00000260101, ENSG00000248184, PHOX2A, NGFR, LINC02863, SAC3D1,
AC104623.1, TACO1, EIF5A2, ENSG00000241859, LYPLA1, ENSG00000125695, ENSG00000229921, ZNG1B, SRP14, SERPINB2, ENSG00000261582, AC009065.6, Z95114.4, MIR378D2HG, ACSL6, ENSG00000260927, MT-TL1, LGR6, LOC124904769, AF129075.2, ALOXE3, LOC124900531, RASA1, SDR42E2, ENSG00000253553,
AC007250.1, TRG-AS1, UCP3, LOC100420647, LOC124900270, MRPS18A, RND1, AC093503.2, DYNC2I1, ENSG00000277602, NAA20, ENSG00000274934, NTAN1P3, ACP2, LYAR, AL354892.1, USP6NL, CCDC9, ITFG1, ABCB1, NFKBIB, POLR3G, CCDC157, KCNJ5-AS1, P2RX1,
MYL4, ENSG00000255835, RANGRF, PPP2R1B, ZNF195, PATL1-DT, FTSJ1, SAP130, ARMC1, GAPDHP16, GPD1L, ACTG2, SNX32, GCHFR, ZNF229, ENSG00000282996, ENSG00000254308, GPRC5C, TSLIG2, ENSG00000213204, PLK3, SPICE1, SERTAD3, TERF1, ENSG00000265313,
ENSG00000232115, FRMPD1, LRCH4, FUT5, BASP1, CRYGD, NRG4, GRPR, POLD3, SINHCAF, CD86, CHM, MTCO2P5, AL109933.1, STK3, ZNF19, ENSG00000270160, STAG2, ENSG00000225446, SNAP25-AS1, AKTIP, SCARNA21, TMEM79, SPRYD3, AC093248.1,
AC121333.1, CFAP298-TCP10L, TRAPPC6A, STAMBPL1, MTFP1, AL583839.1, HERC5, TFPT, TSC22D1-AS1, AC003991.1, PRR18, TBCA, UNC5CL, FAM43A, ADD1, APBB1IP, MRGPRX2, VPS13D, GRIN1, HMGN5, MAPK12, AC010547.2, BZW2, OR12D3, TSPAN17,
PTGS1, ARPC5, CCNT2, AL732292.2, CENPN, MED15, OBI1-AS1, PPIL2, UQCRC1, CUL4B, SMARCA2, CCND2-AS1, AC005632.3, PARK7, ISCU, TMEM120A, SH3BGRL3, SP110, CENPS-CORT, P2RX5-TAX1BP3, PRR14, ENSG00000233695, CHAMP1, AC013451.2, FHOD1,
AC010654.1, TSPAN4, TRBV28, LYRM4, IGLCOR22-2, ENSG00000238344, ZNF70, SAMD13, ZNF430, CRTAP, LINC02642, C5AR1, ENSG00000259755, ENSG00000272139, MTHFD2L, AL161669.3, CMTM4, RSL24D1, LOC124900242, STC2, RN7SL560P, EID1, CERS6, SUN2, ENSG00000176752,
ZNF818P, ENSG00000268157, DIPK2A, MIR7155, ANAPC10, ENSG00000214106, ENSG00000146147, GPR176-DT, ENSG00000271180, ENSG00000283625, SCMH1, ATOH7, UBL7-DT, ARMC12, EXOC8, ENSG00000282840, ENSG00000249312, ANXA5, RN7SL429P, ENSG00000254140, FDX1, ENSG00000231154, HLA-F-AS1, SEMA3D, CTR9,
RPL7, ATXN7L3, UVSSA, FTO, GBP3, GSTM5, ZNF469, ZBTB18, SNORD115-1, ENSG00000203497, ZBTB44, ENSG00000260714, ENSG00000237669, TAF4, TCHP, SLC39A3, CDC5L, IL4, FOXP4, OGFOD1, BBOX1, MXRA7, ENSG00000249047, MIR5087, EXPH5,
TMEM18, TMEM191A, ENSG00000259349, ENSG00000151327, ABCC12, RN7SL167P, ZMPSTE24, ENSG00000272273, AC244517.9, ENSG00000281162, ANKRD46, CBX6, MIMS2, PRAF2, RNU7-104P, AZGP1P1, MTMR9, PAXIP1-DT, AL138900.1, AL020996.3, PANK1-AS1, COPS7A, ZSCAN10, AC002069.2, TMT1B,
HDGFL2, LINC01637, ENSG00000249846, NEU3, KYAT1, API5, NKAIN1, ENSG00000263300, DEFB1, CTNNB1, TMEM183A, ENSG00000259354, P3H1, TNFSF8, CDS1, ENSG00000258224, GEMIN6, RGS9, KXD1, FDX2, MTMR4, DAB2, SYNPO, HJV, NPB,
CDCA4, SPON2, AL451047.1, RPS19BP1, AC025754.1, CYFIP1, CYB5R2, LOC124900637, S100A12, KIDINS220, MIR3181, OLFML3, CLPX, THUMPD2, LINC01022, ENSG00000236182, PTPRK, SGO2, CLK2, SLC6A4, ZRANB2, TRAPPC11, ARB2A, C18orf32, TXNL4A,
RNFT1, NECAB3, HSPA12A, ENSG00000280571, GPRIN2, AC114808.1, SLA2, AC005329.2, ZNF473, MIR4428, SRCAP, H2BC20P, ENSG00000280233, OGG1, ART4, TRIM58, NUDT1, AL513190.1, ENSG00000279520, CRACR2A, RNY1P10, ENSG00000269842, AC093725.1, RASGEF1B, LINC00473,
FPGS, ZDHHC21, AC114730.1, KRTAP5-14P, SPSB4, NPPB, CD164, NUMBL, AGBL5, ENSG00000279174, RARS1, ENSG00000252190, RPS17P7, H2AC25, DENND6A, ENSG00000273885, CCT6P1, MAP3K9-DT, ENSG00000275693, LINC01366, PRMT1, ENSG00000227175, ARPC5L, UBE2E3, ENSG00000258048,
ITPRID2, AL357078.1, NTAQ1, MST1R, ZNRF2, IL2RA, ICAM1, NCAM2, AL161785.3, TIAM2, ENSG00000234219, DPF2, ENSG00000235072, AP002439.1, CCDC3, LOC124905258, NIFKP2, CCR5, ZNF669, MT-ATP8, HLA-DPA1, RPS26P19, PCCA, KCTD1, ENSG00000233547,
LOC105373974, LAMC2, ENSG00000272869, TSC22D3, ARRB2, ENSG00000272911, SELENOM, CDKL1, LINC02404, SPECC1L-ADORA2A, PCSK2, DGKB, ENSG00000261424, AC073896.4, RNU6-584P, AF186192.1, AC241644.1, SYS1, SPACA5, IL15, RPL23AP42, MAB21L2, CRPPA, LRRC37A3, SEZ6L,
PGRMC1, SLC15A3, LINC02418, PRKACA, SNCG, SLC8A1, ZNF85, RUMY2, LYPD3, TGIF1, LOC100506551, PPP1R12A, ESYT1, SLFN13, DDX17, LINC02829, MAP3K7, AP001437.1, SDHC, SMAD1, ZNF652-AS1, ALDH3A1, PPP4R2, CCDC162P, ENSG00000279588,
GON7, SMOX, ASL, TMEM129, GOT2, AL022322.2, L2HGDH, CLEC4G, SUZ12, CHRM1-AS1, TMEFF2, CCDC66, DDIT4, DPH5, ENSG00000234142, TRMT2A, GCH1, KANK3, HFE, WDR12, PHYHD1, ATP6V0D1-DT, CCDC22, MIR4536-1, RNU2-63P,
AC087623.1, AL731684.1, PDXDC2P, EMD, DDOST, SLC4A11, TMEM141, ATP8B4, FASTKD4, SNORD35B, KRT8P12, SP1, AC003101.2, MIR3196, RPS26, ADGRF3, RNU2-14P, MYBPH, ENSG00000272645, ENSG00000250835, IAH1, HEATR5A, ENSG00000245552, SNORD54, ACTR8,
KRT18P22, ELL, PROSER1, RPS23P1, RNA5SP74, MT-ND4, ZNF407, TRPT1, C17orf75, UTP25, LINC01932, SIRPB2, PPM1B, ACAA2, SUCLA2, NSA2, AL049796.1, MSL2, ARHGAP5, CAGE1, ENSG00000227905, NRN1L, ENSG00000225727, ATG13, DCST1,
MT-ND6, MICA, ENSG00000236888, ANKHD1, ENSG00000257985, DCXR, CST7, ENSG00000226072, UCA1, ENSG00000240524, ENSG00000267561, UBE2D3, BATF3, ENSG00000213790, SLC60A2P1, THBS2, MIR5093, RCAN2-DT, AVEN, FAM47E-STBD1, ENSG00000235363, LRAT, ENSG00000245112, PTPN9, ENSG00000253603,
F8A1, TFB2M, CNPY3, ANAPC13, RPS3AP28, NEK1, AC026726.1, FOXF2, TET2, LOC124900557, LNC-LBCS, SLC6A11, TRAV8-4, HID1, ENSG00000225914, MIR6859-4, NETO2, OR10H1, NDUFS5, GK, REG4, ENSG00000250913, FBXL3, MRPL43, ILDR2,
ENSG00000233730, AC087190.2, ZFP36L2, FAM86MP, AL844908.1, RNU6-1250P, Z95114.1, MDN1, PARPBP, MED29, ENSG00000235518, TINCR, ENSG00000250771, SLC35F5, MS4A4E, RAB35-AS1, AL078587.1, RPS6KA4, SNRNP40, FAM86C2P, AGMAT, USP14, JPX, FTX, ENO3,
DCAF11, LOC107984377, SERINC3, ENSG00000268643, AREL1, PRKD3-DT, KIAA1191, SFPQ, SLC5A2, TBC1D2, DGCR6L, ENSG00000230485, LINC00885, IGHD3-16, MIDEAS-AS1, HOXB7, PPWD1, SLK, GPX4, OOSP2, RNU6-1285P, AC024575.1, RGMB-AS1, LOC105377205, TWSG1-DT,
AKIRIN1, TTF2, ENSG00000259984, ENSG00000269388, CELF6, ARHGEF33, MGRN1, CNKSR2, VPS18, CCDC112, AC009133.2, XYLT1, RPL37P15, ZNF501, C9orf40, AC092953.2, CSNK1A1, LRFN3, RGS8, ENSG00000258711, ZEB2P1, AL352979.2, TNFSF9, HM13-AS1, NAT16,
AC020659.2, MCEMP1, EIF4EP4, THNSL2, CNIH3, PARP11, ENSG00000269514, RELA, ENSG00000255198, MARS1, HADHB, OARD1, MYO3B, LEMD1, POLE2, RAB30-DT, MARCHF3, PSPN, CENPL, AL359458.1, ADRA2B, STAP1, RASAL2-AS1, FABP3, ENSG00000234332,
ENSG00000272410, ZNF536, SNORD59A, UBXN1, ERH, SEC22C, SLC2A5, SPEF1, CCN3, ATG10, ENSG00000203307, CASP6, ENSG00000279067, CD320, PALM, MAOA, TCIRG1, PAIP2, TRDJ1, FURIN, AC027307.1, RPS25, RNU6-269P, EREG, ERMAP,
TRBV12-5, BRD2, ENSG00000258999, ENSG00000231188, TFIP11-DT, NDUFC2, PIH1D2, ENSG00000233108, RNVU1-14, BCOR, ENSG00000254127, HERC2P2, ENSG00000279453, ENSG00000229186, PRPF39-DT, POU2F2, ENSG00000262660, AC010761.5, NMI, KCNK3, CDC14A, AGAP1-IT1, ZNF526, RNU6ATAC9P, ENSG00000251015,
GPS2P2, FGL2, ENSG00000217041, AC090912.1, RPL31P30, STING1, NFIL3, ENSG00000243501, RN7SL472P, RASAL1, RRP1, ENSG00000268543, HRK, MYO9B, CACNB2, PGK1P2, ENSG00000236712, LINC00850, HBD, PTPRF, AC004257.1, RPL12P5, VCL, ENSG00000227330, FGD1,
PLCD4, BCCIP, HARS2, ENSG00000270218, ENSG00000262990, AL162591.2, STAG3L4, ENSG00000267598, ZMYM1, EEFSEC, MIR7845, FCN1, HAPSTR1, PCTP, LCIIAR, BACH2, ARID4A, APC, REM1, HECW2-AS1, ENSG00000233008, HRH4, DNAJC16, NOP9, HHATL,
AC007036.2, PEX11G, AACS, PXDC1, ENSG00000238021, CYP46A1, NME8, TRBV2, C8orf90, RPS17P6, ENSG00000273812, RPL18AP4, PGK2, ENSG00000259544, ERVE-5, STOX2, SELPLG, FAP, AC015911.2, ENSG00000265257, LIN37, ENSG00000224149, NDUFV1, CXCL16, ENSG00000256035,
DEPDC7, SLC9B2, SYNGAP1, PIAS2, TMEM263-DT, B3GALNT2, ENSG00000279859, SLC35B2, Z93930.3, AC005703.1, ENSG00000253852, ENSG00000236504, ERBB4, PIF1, AEBP2, NDUFA2, CCDC136, CDRT15L2, ELANE, NDUFA6, JAKMIP2, LOC105373876, AAMDC, ENSG00000269921, METRN,
E2F2, SNORA69, CATSPERG, PSD3, ENSG00000254275, AC005034.2, PPP1R12C, AC068790.4, MAN2B1, NR3C1, ENSG00000227893, SET, RNU7-60P, TGS1, FARS2, CAP1, RPL21P1, CSRP1, ENSG00000279942, ENSG00000254553, NR3C2, ENSG00000244009, DCTN1, CELF5, NPDC1,
LINC02535, ENSG00000218672, SNORD116-8, HNRNPA1P57, ENSG00000259826, STARD7, AP000821.1, VNN3P, ABCA5, RPL7AP37, FBXO36, TRAPPC2L, TES, DEDD, AC135178.4, LINC02029, RNF215, AC099541.1, SLC35H1, CYRIA, DRD4, CEMP1, EFHC2, AC015911.5, AZU1,
POLR2D, MORF4L2, KIFC1, PCDHGC3, NECAP2, PRPF19, HSD11B1-AS1, ENSG00000176659, HYDIN, HID1-AS1, MYO3B-AS1, AC005479.2, HNRNPL, EPHA3, RNF103-CHMP3, ENSG00000214900, GREB1L-DT, ENSG00000264300, HSDL1, DOCK9, PGA3, TUBD1, PHACTR2, PA2G4, GPD2

Factor: NFE2 (nuclear factor, erythroid 2)
